GO term: commitment of neuronal cell to specific neuron type in forebrain
Species: Xenopus tropicalis
Database: Gene Ontology annotations
Description: The commitment of neuronal precursor cells to become specialized types of neurons in the forebrain.
Identifier: GO:0021902
Parent terms: is a forebrain neuron fate commitment
Aspect: biological process
Evidence codes: IBA biological aspect of ancestor

Genes annotated directly (1):
- tbr1 (T-box, brain 1): involved in, IBA
